Organism: Homo sapiens
Source: KEA3, PTMsigDB library
Content: substrates from PTMsigDB

Substrates (20):
ATF2, BCL2L1, CALU, CASP8, CCNB1, CDC25A, CDC25C, CHEK2, HIF1A, HSP90AB1, JUN, NPM1, OCLN, PTEN, SNCA, SNCB, TOP2A, TP53, VRK1, YWHAE

Kinase: PLK3 (polo like kinase 3)
